Organism: Homo sapiens
Source: miEAA, MirGeneDB node family precursor

microRNAs (28):
- hsa-mir-887
- hsa-mir-577
- hsa-mir-589
- hsa-mir-624
- hsa-mir-584
- hsa-mir-576
- hsa-mir-1180
- hsa-mir-4766
- hsa-mir-642a
- hsa-mir-605
- hsa-mir-550a-2
- hsa-mir-934
- hsa-mir-579
- hsa-mir-550a-3
- hsa-mir-3173
- hsa-mir-3200
- hsa-mir-550a-1
- hsa-mir-651
- hsa-mir-498
- hsa-mir-3617
- hsa-mir-4524a
- hsa-mir-3146
- hsa-mir-3934
- hsa-mir-1323
- hsa-mir-3145
- hsa-mir-944
- hsa-mir-4677
- hsa-mir-3140

microRNA set: Catarrhini
